Organism: Xenopus laevis
Source: Gene Ontology annotations
Aspect: biological process
Evidence codes: ISS sequence or structural similarity

Genes annotated directly (1):
- apc.L (adenomatous polyposis coli L homeolog): acts upstream of or within, ISS

GO term: negative regulation of cyclin-dependent protein serine/threonine kinase activity
Any process that stops, prevents, or reduces the frequency, rate or extent of cyclin-dependent protein serine/threonine kinase activity.
Identifier: GO:0045736
Parent terms: is a regulation of cyclin-dependent protein serine/threonine kinase activity; is a negative regulation of cell cycle; is a negative regulation of protein serine/threonine kinase activity; is a negative regulation of cyclin-dependent protein kinase activity
